Howard Young syndrome
Homo sapiens, Enrichr library Rare Diseases AutoRIF ARCHS4 Predictions

Set type: genes associated with a disease
Resource: https://amp.pharm.mssm.edu/geneshot/

Genes (200):
LSM12, SLC50A1, FAAP24, MMP9, ACP5, TIGD5, NPFFR1, TYROBP, BID, SLC35E3, MCOLN1, FUCA1, CIMAP1A, SLC25A5, RXFP4, MOGAT3, CREG1, RHOF, OR6L2P, P2RY11, COX20, CBFA2T2, LACTB, SLC27A1, IDNK,
TNFAIP8, CTSB, LILRB2, ALDH16A1, RAB7B, TRABD2A, IFI35, FCER1G, CMKLR1, CTSZ, TMEM106A, LILRB5, VSIG4, TRIM41, IFI30, ATP6V0B, TRAPPC5, SPSB2, AC004980.7, C1orf141, SLC27A5, ACTL11P, SFXN2, SLC43A2, RNASE1,
KRT87P, NTN3, B3GALT4, EMILIN2, AC111200.2, SIGLEC16, SLC25A19, SLC68A1, P2RY6, LAIR1, LENEP, CSF1R, ICAM1, C1QA, MCRIP2, RP11-864N7.2, CD68, FTL, RP11-307A17.2, ARHGDIA, AP5S1, RP11-69H7.2, FCGRT, GSTT1, OSCAR,
GEMIN6, TICAM1, TSLIG3C, C5AR1, IRF5, NR1H3, RNF125, ZNF79, LGALS9, ZNHIT1, KCNJ5, CLN3, NQO2, CXCL16, BEST1, SLC2A6, SLC15A3, HEXIM1, C5AR2, RP11-452D12.1, ADA2, LILRB4, POLR3K, ADAP2, PIK3R5,
PILRA, REX1BD, RCE1, CAMK1, NPC2, MR1, FOLR2, BOLA3, KMO, ZNF556, CIMAP1B, IL10RA, SPIRE2, PTGIR, AC156455.2, RECQL4, CCR5, PEX39, GPR84, FPR3, C3AR1, WFIKKN1, FASLG, SLC43A3, LRMDA,
RNF224, TYMP, ACBD4, STAB1, ZNF814, ITGB2, SIGLEC9, AMPD3, CSF2RA, OPA3, CHST12, DNAH17, KAZALD1, CD163, CFAP74, E4F1, RAD9A, CD84, TNFSF12-TNFSF13, HYPK, TSPAN10, CYB561A3, RILPL2, ZNF446, IL12RB1,
CTD-2521M24.4, NINJ1, FZR1, IGHVII-30-43, MLST8, AJM1, IL10, AIF1, SLC37A2, ACTG1P17, GM2A, NPL, CD14, GLMP, FDPSP8, TREM2, SIGLEC11, FUT1, CHP1, VAV1, LGMN, GGCX, ZNF26, TRPM2, LRRC24,
TNFRSF1B, RTEL1-TNFRSF6B, PLA2G7, P2RX4, SIGLEC1, ZDHHC24, GRN, MAN2B1, ST3GAL2, IFFO1, C1QC, TCF23, SLC26A11, MMP19, TRIM73, CA5A, PRSS36, LILRB1, ACP4, PANO1, CAPG, RHOG, PLAUR, LY96, CTD-2521M24.13
